UHMK1
Homo sapiens, Harmonizome dataset PhosphoSitePlus Substrates of Kinases

U2AF homology motif (UHM) kinase 1. The gene encodes a serine/threonine protein kinase that promotes cell cycle progression through G1 by phosphorylation of the cyclin-dependent kinase inhibitor 1B (p27Kip1), which causes nuclear export and degradation. The encoded protein is also thought to function in the adult nervous system and the gene has been associated with schizophrenia. Alternative splicing results in multiple transcript variants. [provided by RefSeq, May 2010] (NCBI Entrez Gene Database, 127933)

Link: http://www.ncbi.nlm.nih.gov/gene/127933
Set type: kinase
Association: substrate-kinase associations from low-throughput or high-throughput phosphoproteomics data
Measurement: association by data aggregation

Genes (4):
- CDKN1B (cyclin dependent kinase inhibitor 1B)
- PIMREG (PICALM interacting mitotic regulator)
- SF1 (splicing factor 1)
- STMN1 (stathmin 1)
